# male germ-line cyst formation (GO:0048136)

Organism: Drosophila melanogaster
Source: FlyEnrichr library GO Biological Process GeneRIF Predicted zscore
Set type: genes predicted for the term from their co-expression with genes already linked to it

Genes (10):
nito, Polr2A, woc, Ge-1, XNP, Sym, pds5, Spc105R, pzg, Chro
